Organism: Mus musculus
Source: miEAA, KEGG mature

microRNAs (233):
mmu-miR-181a-5p, mmu-miR-140-5p, mmu-miR-146a-3p, mmu-miR-34b-5p, mmu-miR-301b-3p, mmu-miR-1897-5p, mmu-miR-302b-3p, mmu-miR-466h-5p, mmu-miR-3110-5p, mmu-miR-1941-3p, mmu-miR-466a-3p, mmu-miR-199a-3p, mmu-miR-378a-3p, mmu-miR-742-3p, mmu-miR-3473c, mmu-miR-466n-5p, mmu-miR-362-5p, mmu-miR-5101, mmu-miR-466m-3p, mmu-miR-302d-3p, mmu-miR-466p-3p, mmu-miR-466n-3p, mmu-miR-1199-5p, mmu-miR-98-5p, mmu-miR-1907,
mmu-miR-207, mmu-miR-875-3p, mmu-miR-185-5p, mmu-miR-106b-5p, mmu-miR-125b-5p, mmu-let-7g-5p, mmu-miR-883b-5p, mmu-miR-124-3p, mmu-miR-26a-5p, mmu-miR-3470b, mmu-miR-149-5p, mmu-miR-683, mmu-miR-674-5p, mmu-miR-669p-5p, mmu-miR-466j, mmu-miR-297b-5p, mmu-miR-3098-3p, mmu-miR-323-3p, mmu-miR-148a-3p, mmu-miR-8103, mmu-miR-497a-5p, mmu-miR-3100-5p, mmu-miR-129-5p, mmu-miR-3473a, mmu-miR-302a-3p,
mmu-miR-466d-3p, mmu-let-7f-5p, mmu-miR-669b-5p, mmu-miR-466i-3p, mmu-miR-343, mmu-miR-466k, mmu-miR-466b-3p, mmu-miR-882, mmu-miR-1198-5p, mmu-miR-1943-5p, mmu-miR-495-3p, mmu-miR-136-5p, mmu-miR-669m-3p, mmu-miR-466o-3p, mmu-miR-294-3p, mmu-miR-181b-5p, mmu-miR-1187, mmu-miR-344d-3p, mmu-miR-3086-3p, mmu-miR-223-3p, mmu-miR-880-3p, mmu-miR-205-5p, mmu-let-7a-5p, mmu-miR-450b-3p, mmu-miR-16-5p,
mmu-miR-669l-5p, mmu-miR-155-5p, mmu-miR-466m-5p, mmu-miR-384-3p, mmu-miR-5098, mmu-miR-122-5p, mmu-miR-298-5p, mmu-miR-664-3p, mmu-miR-380-3p, mmu-miR-3064-5p, mmu-miR-7013-3p, mmu-miR-425-5p, mmu-miR-134-5p, mmu-miR-297c-5p, mmu-miR-3071-5p, mmu-miR-129-1-3p, mmu-miR-146b-5p, mmu-miR-467g, mmu-miR-5125, mmu-miR-188-5p, mmu-miR-1961, mmu-miR-369-3p, mmu-miR-29b-1-5p, mmu-miR-5121, mmu-miR-691,
mmu-miR-717, mmu-let-7e-5p, mmu-miR-3065-5p, mmu-miR-3473d, mmu-miR-199a-5p, mmu-miR-133a-3p, mmu-miR-214-3p, mmu-miR-340-5p, mmu-miR-686, mmu-miR-3967, mmu-miR-3074-5p, mmu-miR-669f-3p, mmu-miR-511-5p, mmu-miR-1904, mmu-miR-7a-5p, mmu-miR-1a-3p, mmu-miR-1190, mmu-miR-1968-5p, mmu-miR-1192, mmu-miR-3105-3p, mmu-miR-5127, mmu-miR-190a-5p, mmu-miR-152-3p, mmu-miR-511-3p, mmu-miR-466q,
mmu-miR-466e-5p, mmu-let-7i-5p, mmu-miR-1264-3p, mmu-miR-3471, mmu-miR-20a-5p, mmu-miR-3074-2-3p, mmu-miR-1896, mmu-miR-758-3p, mmu-miR-764-5p, mmu-miR-101a-3p, mmu-miR-200b-3p, mmu-miR-210-3p, mmu-miR-883a-5p, mmu-miR-3618-3p, mmu-miR-3085-3p, mmu-miR-9-5p, mmu-miR-503-5p, mmu-miR-541-5p, mmu-miR-466e-3p, mmu-miR-150-5p, mmu-miR-362-3p, mmu-miR-29b-3p, mmu-let-7c-5p, mmu-miR-374b-5p, mmu-miR-148b-3p,
mmu-miR-142a-3p, mmu-miR-218-5p, mmu-miR-449a-5p, mmu-miR-3057-5p, mmu-miR-291a-3p, mmu-miR-741-3p, mmu-miR-297a-5p, mmu-miR-30e-5p, mmu-miR-669a-5p, mmu-miR-17-5p, mmu-miR-669g, mmu-let-7b-5p, mmu-miR-27a-5p, mmu-miR-182-5p, mmu-miR-324-3p, mmu-miR-466i-5p, mmu-miR-466f-3p, mmu-miR-29c-3p, mmu-miR-342-3p, mmu-miR-125a-5p, mmu-miR-346-5p, mmu-miR-1195, mmu-miR-1b-5p, mmu-miR-3470a, mmu-miR-219a-5p,
mmu-miR-3078-5p, mmu-miR-146a-5p, mmu-miR-204-5p, mmu-miR-5104, mmu-miR-297b-3p, mmu-miR-712-5p, mmu-miR-687, mmu-miR-466g, mmu-miR-1912-3p, mmu-miR-466d-5p, mmu-miR-335-3p, mmu-miR-7b-5p, mmu-miR-669c-3p, mmu-miR-153-3p, mmu-miR-467f, mmu-miR-377-3p, mmu-miR-466a-5p, mmu-miR-3097-5p, mmu-miR-295-3p, mmu-miR-3097-3p, mmu-miR-24-3p, mmu-miR-129-2-3p, mmu-miR-466p-5p, mmu-miR-574-5p, mmu-miR-322-5p,
mmu-miR-466c-3p, mmu-miR-145a-5p, mmu-miR-181c-5p, mmu-miR-187-3p, mmu-miR-3089-5p, mmu-let-7d-5p, mmu-miR-466l-5p, mmu-miR-15b-5p, mmu-miR-15a-5p, mmu-miR-429-3p, mmu-miR-200c-3p, mmu-miR-2136, mmu-miR-105, mmu-miR-181d-5p, mmu-miR-709, mmu-miR-1942, mmu-miR-694, mmu-miR-19b-3p, mmu-miR-329-3p, mmu-miR-669f-5p, mmu-miR-195a-5p, mmu-miR-291a-5p, mmu-miR-3087-3p, mmu-miR-141-3p, mmu-miR-34a-5p,
mmu-miR-669m-5p, mmu-miR-410-3p, mmu-miR-344e-3p, mmu-miR-451a, mmu-miR-291b-5p, mmu-miR-10a-3p, mmu-miR-1306-5p, mmu-miR-342-5p

microRNA set: Adrenergic signaling in cardiomyocytes
